Organism: Nakaseomyces glabratus CBS 138
Source: Gene Ontology annotations
Aspect: cellular component
Evidence codes: IEA electronic annotation

Genes annotated directly (1):
- CAGL0H00220g: part of, IEA

GO term: GPI-anchor transamidase complex
An enzyme complex which in humans and yeast consists of at least five proteins; for example, the complex contains GAA1, GPI8, PIG-S, PIG-U, and PIG-T in human, and Gaa1p, Gab1p, Gpi8p, Gpi16p, and Gpi17p in yeast. Catalyzes the posttranslational attachment of the carboxy-terminus of a precursor protein to a GPI-anchor.
Identifier: GO:0042765
Synonyms: GPIT complex
Parent terms: is a caspase complex; is a membrane protein complex; is a endoplasmic reticulum protein-containing complex; is a transferase complex; part of endoplasmic reticulum membrane
